# transepithelial water transport (GO:0035377)

Organism: Homo sapiens
Source: miEAA, GO Annotations indirect mature

microRNAs (10):
- hsa-miR-223-3p
- hsa-miR-144-3p
- hsa-miR-335-5p
- hsa-miR-101-3p
- hsa-miR-509-3p
- hsa-miR-132-3p
- hsa-miR-320a-3p
- hsa-miR-145-5p
- hsa-miR-433-3p
- hsa-miR-494-3p
